Organism: Homo sapiens
Source: miEAA, miRTarBase mature

microRNAs (5):
- hsa-miR-503-3p
- hsa-miR-429
- hsa-miR-24-3p
- hsa-miR-335-5p
- hsa-miR-340-5p

microRNA set: IL4
